Organism: Homo sapiens
Source: CellMarker 2.0
Tissue: Retinal organoid
Condition: normal

Marker genes (2):
- GNGT1 (G protein subunit gamma transducin 1): experiment (PMID 33513359)
- GNAT1 (G protein subunit alpha transducin 1): experiment (PMID 33513359)

Cell type: Rod cell, Retinal organoid
Cell Ontology: CL:0000604
Papers: Gene Therapy of Dominant CRX-Leber Congenital Amaurosis using Patient Stem Cell-Derived Retinal Organoids. Stem cell reports 2021 (PMID 33513359)
